Organism: Mus musculus
Source: miEAA, miRWalk GO mature

microRNAs (33):
- mmu-miR-17-5p
- mmu-miR-136-5p
- mmu-miR-15a-5p
- mmu-miR-145a-5p
- mmu-miR-541-5p
- mmu-miR-141-3p
- mmu-miR-149-5p
- mmu-miR-34b-5p
- mmu-miR-223-3p
- mmu-miR-297a-5p
- mmu-miR-425-5p
- mmu-miR-20a-5p
- mmu-miR-200c-3p
- mmu-miR-9-5p
- mmu-miR-124-3p
- mmu-miR-455-3p
- mmu-miR-200b-3p
- mmu-miR-26a-5p
- mmu-let-7b-5p
- mmu-miR-19b-3p
- mmu-miR-324-3p
- mmu-miR-503-5p
- mmu-miR-340-5p
- mmu-miR-24-3p
- mmu-miR-181a-5p
- mmu-miR-301b-3p
- mmu-miR-29b-3p
- mmu-miR-30a-5p
- mmu-miR-210-3p
- mmu-miR-106b-5p
- mmu-miR-155-5p
- mmu-miR-93-5p
- mmu-miR-7b-5p

microRNA set: GO0023014 signal transduction by phosphorylation
